large ribosomal subunit rRNA binding
Canis lupus familiaris, Gene Ontology annotations

Binding to large ribosomal subunit RNA (LSU rRNA), a constituent of the large ribosomal subunit. In S. cerevisiae, this is the 25S rRNA.

Identifier: GO:0070180
Synonyms: 25S rRNA binding; LSU rRNA binding
Parent terms: is a rRNA binding
Child terms with annotated genes: mitochondrial ribosomal large subunit rRNA binding (1)
Aspect: molecular function
Evidence codes: IBA biological aspect of ancestor; IEA electronic annotation

Genes annotated directly (1):
- BOP1 (BOP1 ribosomal biogenesis factor): enables, IBA

Genes annotated directly: enables, IEA (15):
- A0A8I3MJP9
- A0A8I3MZ02
- A0A8I3N7W1
- A0A8I3P526
- A0A8I3MKB4
- RPL37A (ribosomal protein L37a)
- DDX55 (DEAD-box helicase 55)
- LOC106559663 (60S ribosomal protein L37a-like)
- A0A8I3S048
- A0A8I3MIG3
- A0A8I3S0L3
- A0A8I3NV43
- LOC102154393 (60S ribosomal protein L37a-like)
- A0A8I3PAX7
- A0A8I3P5J5

Genes annotated directly: enables, IBA; IEA (13):
A0A8I3SCD0, A0A8I3NKT5, MRPL11, A0A8I3QWC8, RPLP0, A0A8I3PGP8, RPL23, A0A8I3P848, A0A8I3PIG4, A0A8I3NWX5, A0A8I3QX28, RPL12, A0A8I3MVA1

Further genes annotated to more specific terms (1):
- RPUSD4 (RNA pseudouridine synthase D4)
